Phenotype: decreased cellular L-ergothioneine level
Species: Schizosaccharomyces pombe
Database: PomBase single-locus phenotype annotations
Description: A cell phenotype in which the amount of L-ergothioneine measured in a cell is lower than normal.
Identifier: FYPO:0003521
Synonyms: decreased L-ergothioneine level; reduced cellular L-ergothioneine level
Parent terms: is a decreased level of substance in cell
Child terms with annotated genes: L-ergothioneine absent from cell (1)

Genes whose perturbation gives this phenotype (1):
- egt2 (ergothioneine biosynthesis methyltransferase Egt2): egt2delta (deletion, Substance quantification) PMID:24828577

Further genes annotated to more specific terms (1):
- egt1 (ergothioneine biosynthesis protein Egt1)
